Organism: Homo sapiens
Source: Enrichr library TISSUES Experimental 2025
Set type: genes or proteins expressed in a tissue or cell type
Resource: https://tissues.jensenlab.org/Search

Genes (521):
AADACL2, ACADM, ACADVL, ACOT4, ACSM1, ACTL6B, ADAD1, ADH1C, AGBL2, AGL, AKAIN1, AKAP1, AKAP4, ALLC, AMBP, ANKH, ANKRD1, ANKRD34B, ANKRD61, ANXA2R, APOBEC3A_B, APPL1, AQP11, ARGFX, ARHGEF28,
ARPC1B, ARV1, ATAD3C, ATP1B1, ATP2A2, ATP5F1A, ATP5ME, ATP5MF-PTCD1, ATP5PD, ATP5PO, ATP6V1C2, B3GNT6, BEND4, BMP3, BORA, BPIFB6, BTNL2, BUB1, C1QL3, C4A, CA1, CABP5, CACNA2D3, CACNG1, CAMK2B,
CAMK2N2, CARD14, CATIP, CATSPERG, CAVIN4, CCDC160, CCDC172, CCDC184, CCDC27, CCDC39, CCDC82, CCKBR, CCNB1IP1, CCR9, CCRL2, CD36, CDC42SE1, CDCA7, CEACAM21, CELA3A, CES5A, CFAP157, CFL2, CHI3L1, CHRM1,
CHRNA4, CHRNE, CHST8, CIPC, CKM, CKMT1A, CKMT1B, CKMT2, CLDN9, CLPSL2, CLU, CMTM2, CNPY1, CNTN2, COLQ, COX4I1, CPXCR1, CRH, CS, CSGALNACT1, CSRP3, CST9, CTRB1, CTSD, CYP2B6,
DACT2, DDI1, DEPDC7, DES, DGKB, DHRS9, DIS3L, DLGAP1, DLX3, DMD, DNAAF6, DOK5, DPP3, DPPA2, DRC10, DRC7, DRICH1, DSG2, DUOXA1, DUSP9, DYNLL2, ECH1, ECI2, EEF1B2, EEF1G,
EFCAB10, EIF2S3B, EIF3G, EMX1, EPHA1, EPHX3, ETFDH, FAAP24, FABP3, FAM186A, FAM78B, FCHO1, FGA, FGF17, FGF3, FHL2, FOXC2, FOXD3, FOXJ3, FPR2, FREM2, FSCB, FSTL4, FXYD7, GANAB,
GARIN6, GBX2, GFI1, GFRAL, GGNBP2, GLI2, GOLT1A, GOT1L1, GPR137C, GPR171, GPR3, GPR62, GPR63, GPR82, GPR88, GRAPL, GRXCR2, GSTO1, H3-7, HBA2, HBZ, HCRT, HIPK4, HMGB1, HNRNPA1L2,
HOXB9, HOXC8, HOXD1, HOXD11, HPR, HRC, HSP90AA1, HSPA1A, HSPA1B, HTN3, HTR1A, HYAL4, IDH2, IDS, IGLL5, IL20, IL5RA, INMT, IQCF5, IRS4, ITGA7, ITGB1BP1, ITIH4, JPH3, KCNG3,
KCNH7, KCNIP1, KCNIP2, KCNJ13, KCNK16, KCTD8, KHDC3L, KIAA0232, KIF25, KLHDC8A, KLHL1, KLHL24, KLHL25, KNCN, KRT1, KRT12, KRT17, KRT26, KRT27, KRT28, KRT3, KRT32, KRT36, KRT37, KRT38,
KRT5, KRT6C, KRT72, KRT77, KRT78, KRT84, KRTAP21-3, KRTAP23-1, KRTAP8-1, LAMC3, LANCL3, LCE3D, LCE3E, LCE5A, LCT, LENEP, LGALS7B, LGSN, LINGO4, LOC112694756, LOC400499, LRPPRC, LRRC3, LRRC31, LRRC52,
LRRC70, LYPD6, LYRM4, LYZL1, LYZL2, MAPRE1, MARCHF10, MATN1, MB, MBD3L3, MBD3L4, MBD3L5, MDH2, MEIOB, MRAP, MRGPRD, MRPS22, MS4A8, MTFR2, MTIF2, MYBPC3, MYF5, MYH13, MYH6, MYH7,
MYL2, MYL3, MYLK2, MYO1H, MYOM2, MYOZ2, MYPN, NDST3, NDUFA10, NDUFA12, NDUFA13, NDUFA5, NDUFA7, NDUFB10, NDUFB7, NDUFB9, NDUFS2, NDUFV1, NDUFV2, NEBL, NEDD8-MDP1, NEK9, NIPSNAP2, NKX3-2, NKX6-1,
NLRP7, NLRP9, NMBR, NME1-NME2, NME2, NNT, NOBOX, NONO, NOXO1, NPM1, NR4A1, NSMCE2, NT5DC4, OGFOD1, OIP5, OLIG2, OPLAH, OR10AD1, OR10Q1, OR1K1, OR2AK2, OR4K15, OR51T1, OR52N5, OR56B4,
OR8S1, OTOP1, OTP, OVCH1, OVOL3, P2RX1, P4HA3, PADI3, PAGE3, PAIP2B, PCDHB12, PCSK1, PCSK4, PFKFB1, PFKM, PGM5, PHOSPHO1, PIF1, PIGC, PLA2G10, PLCH2, PLEKHD1, PLPP2, PMAIP1, PNLIPRP3,
PNRC2, PODNL1, POTEB, POTEM, PPDPFL, PPEF2, PPIB, PPP1R12B, PPP1R36, PRDM14, PRDM8, PRKAA2, PRKDC, PRR23A, PRR23B, PRR23C, PRR33, PRR36, PRR7, PRRG2, PRSS36, PRXL2A, PSMA3, PSMC2, PTCH2,
PXT1, QARS1, RAB18, RAB39B, RACK1, RASL11B, RDX, REG1B, RETNLB, RGPD2, RPL11, RPL13A, RPL18A, RPL19, RPL4, RPL6, RPL7, RPLP0, RPS10-NUDT3, RPS12, RPS16, RPS18, RPS19, RPS9, RTL4,
RTN4RL1, RTP5, S100A5, SAA2-SAA4, SCCPDH, SEC22B, SEC23A, SEPTIN12, SFRP2, SH2D5, SHISA9, SLC16A6, SLC25A4, SLC25A5, SLC25A6, SLC27A6, SLC30A4, SLC35F4, SLC41A1, SLC4A10, SLC4A8, SLC52A1, SLC5A1, SLC6A17, SMAD7,
SMR3B, SNAPC3, SNAPC4, SNX2, SOST, SOX3, SPATA21, SPATA9, SPDYE3, SPIC, SPRY3, SPZ1, SRRM4, SSMEM1, SSTR3, STATH, STMN2, SUCLG1, SULF2, SULT1A3, SYNGR4, SYNM, SYNPO2, TAAR1, TACR3,
TAGLN, TAS2R60, TBC1D21, TBX19, TDRD1, TERB2, TEX9, TLCD2, TLR9, TM4SF5, TMBIM4, TMC5, TMED7, TMEM101, TMEM121B, TMEM147, TMEM14B, TMEM167A, TMEM167B, TMEM215, TMEM229B, TMEM233, TMIGD1, TMPRSS13, TMPRSS4,
TNFRSF17, TNFSF4, TNNT2, TNXB, TOB2, TOMM20L, TP53I13, TP53INP2, TPM1, TPM2, TPSB2, TPTE, TRIM67, TRPV1, TSACC, TTBK1, TUBB4B, UBE2L3, UBE2U, UCN3, ULBP2, UNC93A, UQCRC1, URI1, USP50,
VGLL3, VIM, VPS11, VTN, WDR88, WNT3A, WNT5B, XKRX, XRCC6, YPEL2, YPEL3, YPEL4, ZBTB38, ZFP36, ZNF215, ZNF226, ZNF358, ZNF530, ZNF786, ZNF837, ZP2

Gene set: HEART
